PMC9691391-7945884.f3.pdf-89-ENSG00000175727 MLXIP
Homo sapiens, Enrichr library Rummagene transcription factors

Study: PMC9691391
Set type: gene sets mined from supplementary tables of open-access papers
Resource: https://rummagene.com/

Genes (52):
BRD2, SGPP1, EEF1D, JUNB, TMEM176B, VBP1, EIF4H, XPO6, BRCA1, NAPA, VPS33B, DTWD2, ACD, TET1, HAUS4, ARHGAP24, FNDC3B, SAMSN1, ACVR2A, LDLR, PTCD1, HAPLN4, DUS3L, TIMM17A, APOE,
COLEC12, TRIM69, WWC2, HEATR1, UHMK1, NDNF, SH2B3, TMEM139, MTA2, PAF1, MRPS12, FGF21, SYNJ1, NTNG1, NECAP1, GID8, GNG4, MRGBP, TTC23, TP73, LCA5L, GFPT2, CHRNA3, NRIP3, ARGLU1,
QRICH2, FITM2
